Organism: Homo sapiens
Source: Orphanet rare diseases and associated genes

Associated genes (1):
- SPG7 (SPG7 matrix AAA peptidase subunit, paraplegin): disease-causing germline mutation(s), PMID:17646629 PMID:20301286

Disease: Spastic paraplegia type 7
A form of hereditary spastic ataxia characterized by an onset usually in adulthood (but ranging from 10-72 years) of progressive bilateral lower limb weakness and spasticity and sometimes predominant cerebellar ataxia. In addition to frequent sphincter dysfunction and decreased vibratory sense at the ankles, manifestations may include optical neuropathy, nystagmus, blepharoptosis, ophthalmoplegia, decreased hearing, scoliosis, pes cavus, motor and sensory neuropathy, muscle atrophy, parkinsonism, and dystonia.
Identifier: ORPHA:99013
Parent terms: is a Mitochondrial disorder due to a defect in mitochondrial protein synthesis; is a Neurometabolic disease; is a Pure or complex autosomal dominant spastic paraplegia; is a Pure or complex autosomal recessive spastic paraplegia; is a Hereditary ataxia; is a Syndromic hereditary optic neuropathy
